Blood cells, Olfactory bulb
Mus musculus, singleCellBase

Subtypes: Blood-vessel-based
Papers: Single-Cell RNA-Seq of Mouse Olfactory Bulb Reveals Cellular Heterogeneity and Activity-Dependent Molecular Census of Adult-Born Neurons
Tissue: Olfactory bulb

Markers, PMID 30517858 (1):
Slco1c1 Pdgfrb
